# dendritic cell differentiation

Organism: Canis lupus familiaris
Source: Gene Ontology annotations
Aspect: biological process
Evidence codes: IEA electronic annotation

The process in which a precursor cell type acquires the specialized features of a dendritic cell. A dendritic cell is a leukocyte of dendritic lineage specialized in the uptake, processing, and transport of antigens to lymph nodes for the purpose of stimulating an immune response via T cell activation.

Genes annotated directly: involved in, IEA (4):
GAS6, FLT3LG, BATF3, CSF2

Further genes annotated to more specific terms (6):
BATF, CAMK4, CCR7, DCSTAMP, DHRS2, F2RL1

Identifier: GO:0097028
Parent terms: is a mononuclear cell differentiation
Child terms with annotated genes: myeloid dendritic cell differentiation (6); mature conventional dendritic cell differentiation (2)
